GO term: insulin-like growth factor ternary complex
Species: Gallus gallus
Database: Gene Ontology annotations
Description: A complex of three proteins, which in animals is approximately 150kDa and consists of the insulin-like growth factor (IGF), the insulin-like growth factor binding protein-3 (IGFBP-3), or -5 (IGFBP-5) and an acid-labile subunit (ALS). The complex plays a role in growth and development.
Identifier: GO:0042567
Synonyms: IGF ternary complex
Parent terms: is a insulin-like growth factor binding protein complex
Aspect: cellular component
Evidence codes: IEA electronic annotation

Genes annotated directly: part of, IEA (4):
- IGFBP5 (insulin like growth factor binding protein 5)
- IGF1 (insulin like growth factor 1)
- A0A8V0XYB6
- IGFALS (insulin like growth factor binding protein acid labile subunit)
